Relations of Homo sapiens MYBBP1A in curated interaction databases, through Pathway Commons

MYBBP1A interacts with AAR2 (BioGRID) [PMID 28515276]; ACE2 (BioGRID) [PMID 36057605]; ADARB1 (BioGRID) [PMID 32433965, 33961781]; AGO1 (IntAct/BioGRID) [PMID 17932509]; AGO2 (IntAct/BioGRID) [PMID 17932509]; AGR2 (BioGRID) [PMID 30575818]; AIRE (BioGRID) [PMID 20085707]; ANKRD55 (BioGRID) [PMID 31620119]; ANLN (BioGRID) [PMID 31586073]; APOBEC3C (BioGRID) [PMID 33961781]; APOBEC3F (BioGRID) [PMID 33961781]; APP (BioGRID) [PMID 21244100, 21832049]; AR (BioGRID/HPRD) [PMID 11779876, 35785414]; ARL4D (BioGRID) [PMID 35844135]; ATG16L1 (BioGRID) [PMID 30196744]; AURKAIP1 (IntAct/BioGRID) [PMID 29568061]; AURKB (IntAct/BioGRID) [PMID 29568061, 31586073]; BAIAP2 (HPRD) [PMID 14676191]; BAP1 (BioGRID) [PMID 35446349]; BAZ1B (BioGRID) [PMID 16603771]; BIRC3 (BioGRID) [PMID 30948266]; BMI1 (IntAct/BioGRID) [PMID 24457600, 34316702]; BMS1 (BioGRID) [PMID 33961781]; BOP1 (BioGRID) [PMID 21386990]; BRCA1 (BioGRID) [PMID 26831064].
MYBBP1A interacts with BRD4 (BioGRID) [PMID 30554943, 32416067]; BRD7 (BioGRID) [PMID 30940648]; BRIX1 (BioGRID) [PMID 33961781]; BSG (BioGRID) [PMID 26186194]; BTF3 (BioGRID) [PMID 33644029]; BTRC (BioGRID) [PMID 36199071]; C1orf131 (BioGRID) [PMID 26472760]; C7orf50 (BioGRID) [PMID 33961781]; C8orf33 (BioGRID) [PMID 33961781]; CAND1 (IntAct/BioGRID) [PMID 21145461]; CAVIN1 (BioGRID) [PMID 22939629]; CCDC137 (BioGRID) [PMID 33961781]; CCDC59 (IntAct/BioGRID) [PMID 28514442]; CCDC8 (BioGRID) [PMID 24711643]; CCND1 (BioGRID) [PMID 21654808]; CCNF (BioGRID) [PMID 33729478, 36114006]; CDC14B (IntAct/BioGRID) [PMID 27880917]; CDC42 (BioGRID/HPRD) [PMID 14676191, 31871319]; CDC5L (IntAct/BioGRID) [PMID 20467437]; CDK9 (HPRD) [PMID 17255935]; CDX1 (IntAct/BioGRID) [PMID 28514442]; CEBPZ (BioGRID) [PMID 33961781]; CENPI (BioGRID) [PMID 33961781]; CENPU (BioGRID) [PMID 33961781]; CFTR (IntAct) [PMID 29924966, 36012204].
MYBBP1A interacts with CHD3 (BioGRID) [PMID 28977666]; CHD4 (BioGRID) [PMID 28977666]; CHEK2 (IntAct/BioGRID) [PMID 23178491]; CHMP4B (BioGRID) [PMID 31586073]; CHMP4C (BioGRID) [PMID 31586073]; CIC (BioGRID) [PMID 29844126]; CIT (BioGRID) [PMID 31586073]; CLSTN1 (BioGRID) [PMID 33961781]; CMSS1 (BioGRID) [PMID 33961781]; COIL (IntAct) [PMID 19928837]; COPS5 (IntAct/BioGRID) [PMID 21145461]; COX8A (BioGRID) [PMID 34079125]; CRY1 (IntAct) [PMID 23133559]; CTBP1 (IntAct) [PMID 31041561]; CTCF (IntAct/BioGRID) [PMID 33961781, 34591612]; CTNNB1 (BioGRID) [PMID 27684187]; CUL1 (IntAct/BioGRID) [PMID 21145461]; CUL3 (IntAct/BioGRID) [PMID 21145461, 35563538]; CUL7 (BioGRID) [PMID 24711643]; CYFIP1 (HPRD) [PMID 14676191]; CYFIP2 (HPRD) [PMID 14676191]; DCAF8L2 (BioGRID) [PMID 35487060]; DCPS (BioGRID) [PMID 29478914]; DDRGK1 (BioGRID) [PMID 32160526, 32807901]; DDX21 (BioGRID) [PMID 33961781].
MYBBP1A interacts with DDX23 (BioGRID) [PMID 34079125]; DDX24 (BioGRID) [PMID 33961781]; DDX27 (BioGRID) [PMID 33961781]; DDX31 (BioGRID) [PMID 33961781]; DDX54 (BioGRID) [PMID 33961781]; DDX56 (IntAct/BioGRID) [PMID 17353931, 33961781]; DGCR8 (BioGRID) [PMID 33961781]; DHX30 (BioGRID/HPRD) [PMID 17255935, 33961781]; DKC1 (BioGRID) [PMID 33961781]; DNAJC1 (BioGRID) [PMID 33957083]; DNAJC16 (BioGRID) [PMID 33957083]; DNAJC2 (BioGRID) [PMID 33957083]; DNAJC9 (BioGRID) [PMID 33957083]; DOCK7 (HPRD) [PMID 14676191]; DOT1L (BioGRID) [PMID 35850772]; DUX4 (IntAct/BioGRID) [PMID 26816005]; E2F3 (IntAct) [PMID 22157815]; E2F4 (BioGRID) [PMID 35253629]; EBNA1BP2 (BioGRID) [PMID 33961781]; EED (BioGRID) [PMID 24457600]; EEF1A1 (BioGRID) [PMID 22939629]; EFTUD2 (BioGRID) [PMID 28515276]; ELOB (BioGRID) [PMID 21386990]; ELOC (BioGRID) [PMID 21386990]; EP300 (IntAct/BioGRID) [PMID 21471221].
MYBBP1A interacts with ESR1 (IntAct/BioGRID) [PMID 20348541, 21182205, 33731348]; ESR2 (IntAct) [PMID 21182203]; EZH2 (BioGRID) [PMID 27634302]; FAM111A (BioGRID) [PMID 33961781]; FANCD2 (BioGRID) [PMID 31180492]; FARP1 (BioGRID) [PMID 33961781]; FBL (IntAct/BioGRID) [PMID 29568061]; FBXL6 (BioGRID) [PMID 33568778]; FBXW7 (BioGRID) [PMID 33658012]; FGF3 (IntAct/BioGRID) [PMID 28514442]; FGF8 (IntAct/BioGRID) [PMID 28514442]; FGFBP1 (BioGRID) [PMID 33961781]; FMR1 (IntAct) [PMID 32525608]; FTSJ3 (BioGRID) [PMID 22939629, 33961781]; FZR1 (BioGRID) [PMID 33306668]; G3BP1 (IntAct) [PMID 34901782]; GABARAP (IntAct) [PMID 20562859]; GABARAPL1 (IntAct) [PMID 20562859]; GABARAPL2 (IntAct) [PMID 20562859]; GLDC (BioGRID) [PMID 34244482]; GLE1 (BioGRID) [PMID 33961781]; GLYR1 (BioGRID) [PMID 33961781]; GNL2 (BioGRID) [PMID 33961781]; GORASP2 (BioGRID) [PMID 35271311]; GPATCH4 (IntAct/BioGRID) [PMID 28514442, 33961781].
MYBBP1A interacts with GRB7 (BioGRID) [PMID 34718347]; GRK5 (BioGRID) [PMID 22952844]; GRSF1 (BioGRID) [PMID 32877691]; GRWD1 (BioGRID) [PMID 29991511]; GTPBP4 (BioGRID) [PMID 33961781]; H1-0 (BioGRID) [PMID 33961781]; H1-1 (BioGRID) [PMID 33961781]; H1-10 (BioGRID) [PMID 33961781]; H1-4 (BioGRID) [PMID 33961781]; H1-6 (BioGRID) [PMID 33961781]; H2AC11 (BioGRID) [PMID 33961781]; H2AC13 (BioGRID) [PMID 33961781]; H2AC15 (BioGRID) [PMID 33961781]; H2AC16 (BioGRID) [PMID 33961781]; H2AC17 (BioGRID) [PMID 33961781]; H2AC21 (BioGRID) [PMID 33961781]; H2AC4 (BioGRID) [PMID 27248496]; H2AC8 (BioGRID) [PMID 27248496]; H3C1 (IntAct/BioGRID) [PMID 29568061]; H3C10 (IntAct/BioGRID) [PMID 29568061]; H3C11 (IntAct/BioGRID) [PMID 29568061]; H3C12 (IntAct/BioGRID) [PMID 29568061]; H3C2 (IntAct/BioGRID) [PMID 29568061]; H3C3 (IntAct/BioGRID) [PMID 29568061]; H3C4 (IntAct/BioGRID) [PMID 29568061].
MYBBP1A interacts with H3C6 (IntAct/BioGRID) [PMID 29568061]; H3C7 (IntAct/BioGRID) [PMID 29568061]; H3C8 (IntAct/BioGRID) [PMID 29568061]; H4C1 (BioGRID) [PMID 27248496, 30804502]; H4C11 (BioGRID) [PMID 27248496, 30804502]; H4C12 (BioGRID) [PMID 27248496, 30804502]; H4C13 (BioGRID) [PMID 27248496, 30804502]; H4C14 (BioGRID) [PMID 27248496, 30804502]; H4C15 (BioGRID) [PMID 27248496, 30804502]; H4C16 (BioGRID) [PMID 27248496, 30804502]; H4C2 (BioGRID) [PMID 27248496, 30804502]; H4C3 (BioGRID) [PMID 27248496, 30804502]; H4C4 (BioGRID) [PMID 27248496, 30804502]; H4C5 (BioGRID) [PMID 27248496, 30804502]; H4C6 (BioGRID) [PMID 27248496, 30804502]; H4C8 (BioGRID) [PMID 27248496, 30804502]; H4C9 (BioGRID) [PMID 27248496, 30804502]; HAPSTR1 (BioGRID) [PMID 35776542]; HBP1 (BioGRID) [PMID 29911972]; HDAC1 (HPRD) [PMID 17255935]; HDAC3 (HPRD) [PMID 17255935]; HDAC6 (BioGRID) [PMID 35676659]; HDGF (IntAct/BioGRID) [PMID 21907836]; HDLBP (BioGRID) [PMID 36244648]; HNRNPA0 (BioGRID) [PMID 22939629].
MYBBP1A interacts with HNRNPC (BioGRID) [PMID 22939629]; HNRNPH1 (BioGRID) [PMID 26760575]; HNRNPR (BioGRID) [PMID 22939629]; HNRNPU (IntAct/BioGRID) [PMID 26496610]; HOXB9 (IntAct/BioGRID) [PMID 20211142]; HP1BP3 (BioGRID) [PMID 33961781]; HSPA8 (BioGRID) [PMID 32687490]; IFI16 (IntAct/BioGRID) [PMID 25665578, 31665637]; IK (BioGRID) [PMID 22939629]; IL17B (BioGRID) [PMID 33961781]; ILF2 (BioGRID) [PMID 26186194]; ISG15 (BioGRID) [PMID 33024031]; JUN (IntAct/HPRD) [PMID 8302594, 25609649]; KCTD20 (HPRD) [PMID 14676191]; KCTD5 (BioGRID) [PMID 33961781]; KIF14 (BioGRID) [PMID 31586073]; KIF20A (BioGRID) [PMID 31586073]; KIF23 (BioGRID) [PMID 31586073]; KLF15 (IntAct/BioGRID) [PMID 35140242]; KLF16 (IntAct/BioGRID) [PMID 35140242]; KNOP1 (IntAct/BioGRID) [PMID 28514442]; KRR1 (BioGRID) [PMID 33961781]; L1TD1 (IntAct) [PMID 25702638]; LARP1 (BioGRID) [PMID 33961781]; LARP1B (BioGRID) [PMID 33961781].
MYBBP1A interacts with LARP7 (BioGRID) [PMID 29845934, 33961781]; LATS1 (BioGRID) [PMID 35941108]; LGALS9 (BioGRID) [PMID 31995728]; LGR4 (BioGRID) [PMID 24639526]; LIN28A (IntAct) [PMID 34816099]; LIN28B (BioGRID) [PMID 33961781]; LMBR1L (BioGRID) [PMID 31073040]; LMNA (BioGRID) [PMID 25948554]; LMNB1 (BioGRID) [PMID 35271311]; LRRC31 (BioGRID) [PMID 33005030]; LRRK2 (IntAct) [PMID 31046837]; LYAR (IntAct/BioGRID) [PMID 17353931, 21386990, 33961781]; LYN (BioGRID) [PMID 34079125]; MACROH2A2 (IntAct/BioGRID) [PMID 28514442, 33961781]; MAFB (BioGRID) [PMID 31822558]; MAGEA8 (BioGRID) [PMID 33961781]; MAGEB10 (IntAct/BioGRID) [PMID 28514442]; MAGEB2 (BioGRID) [PMID 33961781]; MAK16 (BioGRID) [PMID 33961781]; MAP3K14 (IntAct) [PMID 14743216]; MARK4 (IntAct/BioGRID) [PMID 14676191]; MATR3 (BioGRID) [PMID 29511296]; MAX (BIND) [PMID 12808131]; MBD5 (BioGRID) [PMID 36180891]; MBD6 (BioGRID) [PMID 36180891].
MYBBP1A interacts with MCM5 (BioGRID) [PMID 22939629]; MECOM (BioGRID) [PMID 30462309]; MECP2 (IntAct/BioGRID) [PMID 28514442]; MED19 (IntAct) [PMID 15175163]; MED29 (IntAct) [PMID 15175163]; MEN1 (BioGRID) [PMID 35850772]; METTL14 (IntAct/BioGRID) [PMID 29507755, 36597993]; MNDA (IntAct/BioGRID) [PMID 25665578]; MTARC1 (IntAct/BioGRID) [PMID 27173435]; MTCL1 (HPRD) [PMID 14676191]; MTDH (IntAct/BioGRID) [PMID 34591612]; MTF1 (BioGRID) [PMID 28416769]; MYB (HPRD) [PMID 8302594]; MYC (BIND/IntAct/BioGRID) [PMID 12808131, 17314511, 17353931, 29467282, 30415952, 35013218 and 1 more]; MYCN (BioGRID) [PMID 35013218]; MYEF2 (BioGRID) [PMID 33961781]; MYH6 (IntAct/BioGRID) [PMID 26496610]; NAA40 (BioGRID) [PMID 33916271]; NBR1 (BioGRID) [PMID 33226137]; NCL (BioGRID) [PMID 21386990, 27049334, 33961781]; NCOR1 (HPRD) [PMID 17255935]; NCSTN (BioGRID) [PMID 22939629]; NDN (IntAct/BioGRID) [PMID 32529326]; NEIL1 (BioGRID) [PMID 33961781]; NEK4 (IntAct/BioGRID) [PMID 25798074].
MYBBP1A interacts with NFKB2 (IntAct) [PMID 14743216]; NFX1 (BioGRID) [PMID 31059266]; NIFK (BioGRID) [PMID 26186194, 33961781, 34079125]; NIP7 (BioGRID) [PMID 33961781]; NLE1 (BioGRID) [PMID 33961781]; NMNAT1 (BioGRID) [PMID 33961781]; NOC3L (BioGRID) [PMID 33961781]; NOM1 (BioGRID) [PMID 33961781]; NOP10 (BioGRID) [PMID 33961781]; NOP16 (BioGRID) [PMID 22939629, 33961781]; NOP2 (BioGRID) [PMID 21386990, 33961781]; NOP53 (BioGRID) [PMID 33961781]; NOP56 (IntAct/BioGRID) [PMID 12777385, 26496610, 34079125]; NOP9 (BioGRID) [PMID 33961781]; NPM1 (IntAct/BioGRID) [PMID 21297583, 26186194, 26496610, 28514442, 33961781, 35271311]; NPM3 (BioGRID) [PMID 33961781]; NR2C2 (BioGRID) [PMID 30463901]; NR2E3 (HPRD) [PMID 17255935]; NR4A1 (BioGRID) [PMID 19321449]; NSA2 (BioGRID) [PMID 33961781]; NSD2 (BioGRID) [PMID 24923560, 33961781]; NSUN4 (BioGRID) [PMID 33961781]; NTRK1 (BioGRID) [PMID 25921289]; NUDCD2 (BioGRID) [PMID 32665550]; NUPR1 (BioGRID) [PMID 32780723].
MYBBP1A interacts with OBSL1 (BioGRID) [PMID 24711643, 31343991]; PAGE4 (BioGRID) [PMID 32698014]; PAK1IP1 (BioGRID) [PMID 33961781]; PATZ1 (BioGRID) [PMID 33961781]; PCNA (BIND/BioGRID/HPRD) [PMID 12171929]; PDGFB (IntAct/BioGRID) [PMID 28514442]; PES1 (BioGRID) [PMID 25825154]; PHLPP1 (BioGRID) [PMID 33397691]; PLEC (IntAct/BioGRID) [PMID 30021884]; PLEKHA4 (BioGRID) [PMID 31091453]; PLEKHO1 (IntAct/BioGRID) [PMID 28514442]; PNMA1 (HPRD) [PMID 14676191]; PNMA2 (HPRD) [PMID 14676191]; POLR1A (BioGRID) [PMID 22147730, 22586326]; POLR1G (BioGRID) [PMID 34079125]; POP1 (BioGRID) [PMID 33961781]; PPAN (BioGRID) [PMID 33961781]; PPARGC1A (HPRD) [PMID 14744933]; PPP1CC (IntAct/BioGRID) [PMID 28330616]; PPP2CB (HPRD) [PMID 14676191]; PPP2R1A (HPRD) [PMID 14676191]; PRC1 (BioGRID) [PMID 31586073]; PRKCI (IntAct/BioGRID/HPRD) [PMID 14676191, 31980649]; PRKN (BioGRID) [PMID 35256949, 35509820]; PRKRA (BioGRID) [PMID 33961781].
MYBBP1A interacts with PRMT1 (BioGRID) [PMID 34728620]; PRPF8 (BioGRID) [PMID 26344197]; PRR11 (IntAct/BioGRID) [PMID 26186194, 28514442]; PSPC1 (BioGRID) [PMID 35271311]; PTBP3 (IntAct) [PMID 22575643]; PTEN (BioGRID) [PMID 31685992]; PUM3 (IntAct/BioGRID) [PMID 28514442, 33961781]; PURA (BioGRID) [PMID 33961781]; RAF1 (BioGRID) [PMID 36244648]; RAMP3 (HPRD) [PMID 14676191]; RANBP9 (BioGRID) [PMID 35833506]; RARA (BioGRID) [PMID 26186194, 26496610, 28514442, 33961781, 35271311]; RBBP4 (HPRD) [PMID 17255935]; RBBP7 (HPRD) [PMID 17255935]; RBL1 (HPRD) [PMID 17255935]; RBM19 (BioGRID) [PMID 33961781]; RBM28 (BioGRID) [PMID 33961781]; RBM34 (IntAct/BioGRID) [PMID 28514442, 33961781]; RBM39 (BioGRID) [PMID 28302793]; RBM4B (BioGRID) [PMID 33961781]; RBM8A (BioGRID) [PMID 35271311]; RC3H1 (BioGRID) [PMID 30209976]; RC3H2 (BioGRID) [PMID 30209976]; RCHY1 (BioGRID) [PMID 34091597]; RECQL4 (BioGRID) [PMID 29229926].
MYBBP1A interacts with RELA (BioGRID) [PMID 24175631]; REPIN1 (BioGRID) [PMID 24981860]; REXO4 (BioGRID) [PMID 33961781]; RIGI (BioGRID) [PMID 32513696]; RIOX2 (BioGRID) [PMID 21386990]; RNF113A (BioGRID) [PMID 35819319]; RNF151 (BioGRID) [PMID 33961781]; RNF2 (BioGRID) [PMID 24457600]; RNF4 (BioGRID) [PMID 29180619]; RNF41 (HPRD) [PMID 14676191]; RNPS1 (BioGRID) [PMID 22939629]; RPF1 (BioGRID) [PMID 33961781]; RPF2 (BioGRID) [PMID 33961781]; RPL10 (IntAct/BioGRID) [PMID 26496610, 33961781]; RPL10A (BioGRID) [PMID 33961781]; RPL11 (BioGRID) [PMID 33961781]; RPL13 (BioGRID) [PMID 33961781]; RPL13A (BioGRID) [PMID 33961781]; RPL14 (IntAct/BioGRID) [PMID 26186194, 28514442, 33961781]; RPL15 (BioGRID) [PMID 33961781]; RPL17 (BioGRID) [PMID 33961781]; RPL18 (IntAct/BioGRID) [PMID 22939629, 28514442, 33961781]; RPL18A (IntAct/BioGRID) [PMID 28514442, 33961781]; RPL23A (BioGRID) [PMID 22939629, 33961781]; RPL23AP32 (BioGRID) [PMID 33961781].
MYBBP1A interacts with RPL26 (BioGRID) [PMID 33961781]; RPL26L1 (BioGRID) [PMID 33961781]; RPL27 (BioGRID) [PMID 33961781]; RPL28 (BioGRID) [PMID 33961781]; RPL3 (BioGRID) [PMID 33961781]; RPL30 (IntAct/BioGRID) [PMID 28514442, 33961781]; RPL31 (BioGRID) [PMID 34079125]; RPL32 (BioGRID) [PMID 33961781]; RPL35 (BioGRID) [PMID 33961781]; RPL36 (BioGRID) [PMID 33961781]; RPL37A (IntAct/BioGRID) [PMID 22939629, 28514442]; RPL4 (BioGRID) [PMID 22939629, 33961781]; RPL5 (BioGRID) [PMID 22939629, 29547122, 35271311]; RPL6 (BioGRID) [PMID 22939629, 33961781]; RPL7 (BioGRID) [PMID 22939629, 33961781]; RPL7A (BioGRID) [PMID 33961781]; RPL7L1 (BioGRID) [PMID 33961781]; RPL8 (BioGRID) [PMID 33961781]; RPLP0 (BioGRID) [PMID 33961781]; RPLP2 (BioGRID) [PMID 33961781]; RPS10 (BioGRID) [PMID 33961781]; RPS11 (BioGRID) [PMID 22939629]; RPS13 (BioGRID) [PMID 22939629]; RPS14 (IntAct/BioGRID) [PMID 22939629, 28514442, 33961781]; RPS15 (BioGRID) [PMID 33961781].
MYBBP1A interacts with RPS16 (BioGRID) [PMID 35271311]; RPS19 (BioGRID) [PMID 33961781]; RPS2 (BioGRID) [PMID 22939629]; RPS23 (BioGRID) [PMID 22939629]; RPS24 (BioGRID) [PMID 22939629, 33961781, 34079125]; RPS26P11 (BioGRID) [PMID 33961781]; RPS27A (BioGRID) [PMID 33961781]; RPS3 (BioGRID) [PMID 22939629]; RPS6 (IntAct/BioGRID) [PMID 22939629, 29568061, 33961781, 34079125]; RPS8 (BioGRID) [PMID 22939629, 33961781]; RRP15 (BioGRID) [PMID 33961781]; RRP1B (IntAct) [PMID 20926688]; RRP7A (BioGRID) [PMID 22939629]; RRP8 (IntAct/BioGRID) [PMID 28514442, 33961781]; RRS1 (BioGRID) [PMID 22939629, 33961781]; RSL1D1 (BioGRID) [PMID 22939629, 33961781]; RSL24D1 (BioGRID) [PMID 33961781]; RYBP (IntAct/BioGRID) [PMID 34316702]; SBDS (BioGRID) [PMID 19602484]; SCARNA22 (BioGRID) [PMID 22751105]; SFPQ (BioGRID) [PMID 35271311]; SIN3A (HPRD) [PMID 17255935]; SIRT6 (BioGRID) [PMID 23240041, 34244565]; SIRT7 (BioGRID) [PMID 22147730, 22586326, 28655758]; SMARCA4 (HPRD) [PMID 14676191].
MYBBP1A interacts with SMARCA5 (BioGRID) [PMID 22147730, 22586326]; SMN1 (IntAct/BioGRID) [PMID 19928837]; SMN2 (IntAct/BioGRID) [PMID 19928837]; SNAI1 (BioGRID) [PMID 29331416]; SNCA (BioGRID) [PMID 36634849]; SND1 (BioGRID) [PMID 22939629]; SNIP1 (BioGRID) [PMID 30404004]; SNRNP70 (BioGRID) [PMID 29802200]; SOD1 (IntAct/BioGRID) [PMID 29128334]; SPDL1 (BioGRID) [PMID 30258100]; SRP68 (IntAct/BioGRID) [PMID 28514442, 33961781]; SRP9 (BioGRID) [PMID 35271311]; SRPK2 (BioGRID) [PMID 33961781]; SRPK3 (IntAct/BioGRID) [PMID 23602568]; SRSF5 (BioGRID) [PMID 33961781]; SRSF6 (BioGRID) [PMID 33961781]; STAU1 (BioGRID) [PMID 23125841, 33961781]; STAU2 (BioGRID) [PMID 33961781]; STIP1 (BioGRID) [PMID 33239621]; SURF6 (BioGRID) [PMID 33961781]; SUZ12 (BioGRID) [PMID 27634302]; TAF1 (BIND) [PMID 12808131]; TAF1D (BioGRID) [PMID 21386990]; TAL1 (IntAct/BioGRID) [PMID 35140242]; TARDBP (BioGRID) [PMID 20020773].
MYBBP1A interacts with TBL3 (HPRD) [PMID 17255935]; TENT4B (BioGRID) [PMID 33961781]; TIPARP (BioGRID) [PMID 35439318]; TMED10 (BioGRID) [PMID 35271311]; TMED2 (BioGRID) [PMID 35271311]; TMED3 (BioGRID) [PMID 35271311]; TMED4 (BioGRID) [PMID 35271311]; TMED5 (BioGRID) [PMID 35271311]; TMPO (BioGRID) [PMID 28902428]; TNFRSF1B (BioGRID) [PMID 33961781]; TP53 (BioGRID) [PMID 21471221]; TPTE (IntAct/BioGRID) [PMID 28330616]; TRIM25 (BioGRID) [PMID 29117863]; TRIM28 (BioGRID) [PMID 29955894]; TRIM31 (BioGRID) [PMID 34650049]; TRIM44 (IntAct/BioGRID) [PMID 28514442]; TRIM67 (BioGRID) [PMID 36215168]; TSPYL5 (IntAct/BioGRID) [PMID 34591612]; TTF1 (BioGRID) [PMID 33961781]; U2SURP (BioGRID) [PMID 33961781]; UBE2I (BioGRID) [PMID 19596686]; UBE2O (BioGRID) [PMID 36273042]; UBTF (IntAct/BioGRID) [PMID 21297583, 22147730, 22586326]; UFL1 (BioGRID) [PMID 32807901]; UPF1 (BioGRID) [PMID 33961781].
MYBBP1A interacts with USP7 (BioGRID/HPRD) [PMID 14676191, 36243803]; USP9X (HPRD) [PMID 14676191]; VCAM1 (IntAct) [PMID 22623428]; VHL (BioGRID) [PMID 21386990]; WDR5 (BioGRID) [PMID 21531708, 33022573]; WDR74 (BioGRID) [PMID 33961781]; WWP2 (BioGRID) [PMID 31048545]; XRCC6 (BioGRID) [PMID 30585729]; YBX1 (BioGRID) [PMID 33961781]; YBX2 (BioGRID) [PMID 33961781]; YWHAH (HPRD) [PMID 14676191]; YWHAZ (HPRD) [PMID 14676191]; YY1 (IntAct) [PMID 23531880]; ZBTB2 (BioGRID) [PMID 33301849]; ZBTB38 (BioGRID) [PMID 26186194]; ZBTB7A (BioGRID) [PMID 26446488]; ZBTB7B (BioGRID) [PMID 20810990]; ZC3H10 (BioGRID) [PMID 33961781]; ZC3H18 (BioGRID) [PMID 29298432]; ZC3HAV1 (BioGRID) [PMID 33961781]; ZDHHC5 (IntAct) [PMID 31402609]; ZFP36L2 (BioGRID) [PMID 29449217]; ZFP62 (BioGRID) [PMID 33961781]; ZNF22 (BioGRID) [PMID 33961781]; ZNF330 (BioGRID) [PMID 34079125].
MYBBP1A interacts with ZNF346 (BioGRID) [PMID 33961781]; ZNF48 (BioGRID) [PMID 33961781]; ZNF512 (BioGRID) [PMID 33961781]; ZNF598 (BioGRID) [PMID 28685749]; ZNF668 (BioGRID) [PMID 33961781]; ZNF746 (BioGRID) [PMID 25315684]; ZNF770 (BioGRID) [PMID 33961781]; ZNF777 (BioGRID) [PMID 33961781]; ZNF800 (BioGRID) [PMID 33961781]; ZRANB1 (BioGRID) [PMID 35944360].
MYBBP1A is affected by ribosomal RNA (IntAct) [PMID 12769854, 14681455, 15558034, 16514417, 16603771, 21326359 and 7 more].
MYBBP1A is in a complex with ACTA2 (CORUM) [PMID 12777385]; ACTG2 (CORUM) [PMID 12777385]; BAZ1B (IntAct/CORUM) [PMID 12769854, 14681455, 15558034, 16514417, 16603771, 21326359 and 8 more]; BRIX1 (CORUM) [PMID 12777385]; DDX21 (IntAct/CORUM) [PMID 12769854, 12777385, 14681455, 15558034, 16514417, 16603771 and 9 more]; DEK (IntAct/CORUM) [PMID 12769854, 14681455, 15558034, 16514417, 16603771, 21326359 and 8 more]; DHX9 (CORUM) [PMID 12777385]; EBNA1BP2 (CORUM) [PMID 12777385]; EEF1A1 (CORUM) [PMID 12777385]; EEF2 (CORUM) [PMID 12777385]; ERCC6 (IntAct/CORUM) [PMID 12769854, 14681455, 15558034, 16514417, 16603771, 21326359 and 8 more]; FBL (CORUM) [PMID 12777385]; GNL3 (CORUM) [PMID 12777385]; H1-10 (CORUM) [PMID 12777385]; H1-3 (CORUM) [PMID 12777385]; H2BC14 (CORUM) [PMID 12777385]; HNRNPA1 (CORUM) [PMID 12777385]; HNRNPM (CORUM) [PMID 12777385]; HNRNPU (CORUM) [PMID 12777385]; IGF2BP1 (CORUM) [PMID 12777385]; ILF2 (CORUM) [PMID 12777385]; ILF3 (CORUM) [PMID 12777385]; LUC7L2 (CORUM) [PMID 12777385]; LYAR (CORUM) [PMID 12777385]; MYO1C (IntAct/CORUM) [PMID 12769854, 14681455, 15558034, 16514417, 16603771, 21326359 and 8 more].
MYBBP1A is in a complex with NAP1L1 (CORUM) [PMID 12777385]; NCL (CORUM) [PMID 12777385]; NOLC1 (CORUM) [PMID 12777385]; NOP56 (CORUM) [PMID 12777385]; NOP58 (CORUM) [PMID 12777385]; NPM1 (CORUM) [PMID 12777385]; PWP1 (CORUM) [PMID 12777385]; RBM28 (CORUM) [PMID 12777385]; RPL10 (CORUM) [PMID 12777385]; RPL10A (CORUM) [PMID 12777385]; RPL11 (CORUM) [PMID 12777385]; RPL12 (CORUM) [PMID 12777385]; RPL13 (CORUM) [PMID 12777385]; RPL13A (CORUM) [PMID 12777385]; RPL14 (CORUM) [PMID 12777385]; RPL15 (CORUM) [PMID 12777385]; RPL17 (CORUM) [PMID 12777385]; RPL18 (CORUM) [PMID 12777385]; RPL18A (CORUM) [PMID 12777385]; RPL19 (CORUM) [PMID 12777385]; RPL21 (CORUM) [PMID 12777385]; RPL22 (CORUM) [PMID 12777385]; RPL23 (CORUM) [PMID 12777385]; RPL23A (CORUM) [PMID 12777385]; RPL24 (CORUM) [PMID 12777385].
MYBBP1A is in a complex with RPL26 (CORUM) [PMID 12777385]; RPL27 (CORUM) [PMID 12777385]; RPL27A (CORUM) [PMID 12777385]; RPL28 (CORUM) [PMID 12777385]; RPL29 (CORUM) [PMID 12777385]; RPL3 (CORUM) [PMID 12777385]; RPL30 (CORUM) [PMID 12777385]; RPL31 (CORUM) [PMID 12777385]; RPL32 (CORUM) [PMID 12777385]; RPL35 (CORUM) [PMID 12777385]; RPL35A (CORUM) [PMID 12777385]; RPL36 (CORUM) [PMID 12777385]; RPL36A (CORUM) [PMID 12777385]; RPL37A (CORUM) [PMID 12777385]; RPL39 (CORUM) [PMID 12777385]; RPL4 (CORUM) [PMID 12777385]; RPL5 (CORUM) [PMID 12777385]; RPL6 (CORUM) [PMID 12777385]; RPL7 (CORUM) [PMID 12777385]; RPL7A (CORUM) [PMID 12777385]; RPL8 (CORUM) [PMID 12777385]; RPL9 (CORUM) [PMID 12777385]; RPL9P7 (CORUM) [PMID 12777385]; RPL9P8 (CORUM) [PMID 12777385]; RPLP0 (CORUM) [PMID 12777385].
MYBBP1A is in a complex with RPLP1 (CORUM) [PMID 12777385]; RPLP2 (CORUM) [PMID 12777385]; RPS11 (CORUM) [PMID 12777385]; RPS12 (CORUM) [PMID 12777385]; RPS13 (CORUM) [PMID 12777385]; RPS14 (CORUM) [PMID 12777385]; RPS15 (CORUM) [PMID 12777385]; RPS15A (CORUM) [PMID 12777385]; RPS16 (CORUM) [PMID 12777385]; RPS17 (CORUM) [PMID 12777385]; RPS18 (CORUM) [PMID 12777385]; RPS2 (CORUM) [PMID 12777385]; RPS23 (CORUM) [PMID 12777385]; RPS24 (CORUM) [PMID 12777385]; RPS29 (CORUM) [PMID 12777385]; RPS3A (CORUM) [PMID 12777385]; RPS6 (CORUM) [PMID 12777385]; RPS7 (CORUM) [PMID 12777385]; RPS8 (CORUM) [PMID 12777385]; RPS9 (CORUM) [PMID 12777385]; RSL1D1 (CORUM) [PMID 12777385]; SCYL2 (CORUM) [PMID 12777385]; SF3B1 (IntAct/CORUM) [PMID 12769854, 14681455, 15558034, 16514417, 16603771, 21326359 and 8 more]; SLC25A5 (CORUM) [PMID 12777385]; SMARCA5 (IntAct/CORUM) [PMID 12769854, 14681455, 15558034, 16514417, 16603771, 21326359 and 8 more].
MYBBP1A is in a complex with SNU13 (CORUM) [PMID 12777385]; SPEF2 (CORUM) [PMID 16603771]; SRP14 (CORUM) [PMID 12777385]; SRPK1 (CORUM) [PMID 12777385]; TCOF1 (CORUM) [PMID 12777385]; TOP1 (CORUM) [PMID 12777385]; TUBA1A (CORUM) [PMID 12777385]; TUBB1 (CORUM) [PMID 12777385]; TUFM (CORUM) [PMID 12777385]; U2AF1 (CORUM) [PMID 12777385]; U2AF2 (CORUM) [PMID 12777385]; YBX1 (CORUM) [PMID 12777385].